GLRVR(WBbt:0004781)
Caenorhabditis elegans, WormEnrichr library Anatomic Associations WormBase 2018

Set type: genes associated with an anatomical structure

Genes (9):
- ncam-1 (NCAM (neural cell adhesion molecule) homolog)
- fbl-1 (Fibulin-1)
- snf-11 (Transporter)
- mig-6 (Papilin)
- unc-46 (Lysosome-associated membrane glycoprotein 5)
- dig-1 (Mesocentin)
- nep-2 (Neprilysin-2)
- egl-6 (G-protein coupled receptors family 1 profile domain-containing protein)
- lgc-55 (Ligand-Gated ion Channel)
